Organism: Schizosaccharomyces pombe
Source: PomBase single-locus phenotype annotations

Genes whose perturbation gives this phenotype (1):
- pom1 (DYRK family cell polarity protein kinase Pom1): pom1delta (deletion, microscopy) PMID:29514920

Phenotype: increased protein dwell time during intermittent localization to Cdr2 medial cortical node complex
A cellular process phenotype observed in the vegetative growth phase of the life cycle in which a protein that is normally localized intermittently to the Cdr2 medial cortical node complex is associated with the complex for periods of longer duration than normal.
Identifier: FYPO:0006610
Synonyms: increased protein dwell time during intermittent localization to Cdr2 medial cortical node complex during vegetative growth; increased protein dwell time during transient localization to Cdr2 medial cortical node complex
Parent terms: is a abnormal intermittent protein localization to Cdr2 medial cortical node complex
